Organism: Homo sapiens
Source: miEAA, GO Annotations indirect mature

microRNAs (20):
hsa-miR-103a-3p, hsa-miR-107, hsa-miR-124-3p, hsa-miR-1277-5p, hsa-miR-130a-3p, hsa-miR-130b-3p, hsa-miR-190a-3p, hsa-miR-214-3p, hsa-miR-218-5p, hsa-miR-301a-3p, hsa-miR-301b-3p, hsa-miR-34a-5p, hsa-miR-3666, hsa-miR-376c-3p, hsa-miR-4295, hsa-miR-448, hsa-miR-454-3p, hsa-miR-4671-3p, hsa-miR-5011-5p, hsa-miR-5580-3p

microRNA set: positive regulation of autophagic cell death (GO:1904094)
